Organism: Homo sapiens
Source: miEAA, NPInter mature

microRNAs (9):
- hsa-miR-196b-3p
- hsa-miR-212-5p
- hsa-miR-27b-3p
- hsa-miR-326
- hsa-miR-330-3p
- hsa-miR-370-3p
- hsa-miR-4458
- hsa-miR-4500
- hsa-miR-874-3p

microRNA set: NONHSAG012506
